# hemi-methylated DNA-binding

Organism: Mus musculus
Source: Gene Ontology annotations
Aspect: molecular function
Evidence codes: IDA direct assay; IEA electronic annotation; ISO sequence orthology; ISS sequence or structural similarity

Binding to double-stranded hemi-methylated DNA at replication foci (one strand methylated, while the other strand is unmethylated). Methylation of cytosine or adenine in DNA is an important mechanism for establishing stable heritable epigenetic marks.

Genes annotated directly (4):
- Wt1 (WT1 transcription factor): enables, ISS; ISO
- Cdca7 (cell division cycle associated 7): enables, IEA; ISO
- Egr1 (early growth response 1): enables, ISS; IEA; ISO
- Uhrf1 (ubiquitin-like, containing PHD and RING finger domains, 1): enables, IDA PMID:17994007; IEA; ISO

Identifier: GO:0044729
Synonyms: double-stranded hemi-methylated DNA binding
Parent terms: is a double-stranded DNA binding
